miR-137-3p
Drosophila melanogaster, TargetScan Fly 7.2

Method: predicted from conserved seed matches in 3' UTRs; 8mer sites are usually the strongest, then 7mer-m8 and 7mer-A1

Predicted targets whose best site is 7mer-a1 (128):
Abi, Adk2, Ae2, alpha-Est8, aPKC, atos, bol, brp, Cf2, CG10492, CG10543, CG11294, CG11426, CG12025, CG12531, CG13891, CG13928, CG14370, CG16711, CG17270, CG17931, CG18628, CG1888, CG2444, CG31140,
CG31637, CG31638, CG32447, CG32642, CG42258, CG42446, CG42613, CG43367, CG44098, CG45101, CG6144, CG7536, CG8008, CG8818, CG8944, CG9330, CG9368, CG9636, chic, ClC-a, cno, Cpr47Ea, Cpr47Eb, Cpr72Eb, Crag,
Cul5, dao, Der-1, dimm, dlp, dnc, drm, Eip93F, emc, EndoB, Ets21C, fmt, fog, fs(1)K10, fwe, fz, GABA-B-R1, geminin, Girdin, Gos28, Hmt4-20, Hr38, Ih, inc, ko,
Lam, Lap1, lqfR, MESK2, Miro, mRpS29, Mur2B, Myo95E, Nab2, NaCP60E, nej, Nmt, nst, nSyb, Nt5a, nwk, Optix, Orp8, Pde6, peb, Pli, Pp1alpha-96A, ppk23, Rab3-GEF, Rab6,
Rh50, RhoGAP71E, RhoGDI, RpL17, sbm, Sh3beta, side-III, skd, sli, Spt, sqd, Ssdp, ssp2, Su(dx), Syp, tj, TM9SF3, Tnks, Trf4-1, Ttc7, tty, twin, tyf, Ufsp1, Usp10,
Usp32, Vha36-1, wech

Predicted targets whose best site is 7mer-m8 (203):
2mit Osi15 sina CG42337 PGRP-LB yata kek2 cpx Dg Prp8 Pgam5 ich ftz-f1 AP-1-2beta 5-HT7 CG42713 Nazo Grip84 CG2061 dysc brun S6k CG2608 qm CG5327
nAChRalpha3 mAcon1 CG10570 Jupiter Dora Teh1 unk CG34404 cert atl opm CG6805 sn Pde1c sm SP2353 Sply CG8908 PIG-F by CG5149 CG3566 sd nAChRalpha5 elfless
Cka msl-2 UbcE2H kay Tsp97E Pc nsl1 roq bchs Hipk beat-VII Nbr CG31342 CG43739 fs(1)h CG34384 mei-38 CG46311 CG8405 Atet scrib Snx27 hlk Octalpha2R CG7362
jeb CG44325 orb Socs16D CG42852 CG10353 Chd1 Tdg CG7606 pre-mod(mdg4)-J cpo TyrR Rbfox1 unc-4 CG30177 ens CG8773 zda CG5916 AGO1 CG44405 CG45263 grim cac Dop1R1
Adk3 CG3104 witty rush CG31687 Oli pigs CG30183 rdog CG2082 CG42541 Zn72D Atg13 caps mahe Appl CG14459 CG7453 RabX1 RpL7-like slo RhoGEF3 trio pins GAPsec
nolo MRP CG32532 Syn tara CG14817 sba CG46321 sigmar CARPA AdipoR Csk CG2938 Adar Vang stnB RSG7 CG10898 Bicra CG15431 Apt1 dtn dpr6 pre-mod(mdg4)-I flw
VGlut CG8910 Pdp1 CG14669 GABA-B-R3 l(1)G0289 BuGZ Tina-1 Cipc d-cup Pgant7 wge Tl vib CG42502 CG12912 CG4374 Pp2B-14D MYPT-75D DCP2 Ars2 fd3F CG13506 disp CG11000
CG3690 CG43188 CG17724 CG4658 CG5758 fend rin mura CG2162 CG12661 CG43938 Gdh Cngl RhoBTB lilli chif CG31323 eag CG31688 CG31358 Rbp9 Aplip1 side alpha-Man-Ib Hmx
Crtc RhoGAP100F CG12502

Predicted targets whose best site is 8mer (201):
Hr3, aqz, da, CG34324, sff, Efa6, Drep1, NetA, CG14015, Ythdf, msi, Nplp3, Octbeta3R, CG11883, nerfin-1, CG32767, gem, M6, Sema2b, CG3638, Sema1a, Spt20, CG17230, eIF4EHP, Pka-R2,
Atg9, CG32032, CG7857, Plc21C, mub, CG13995, CG34377, CG42671, Frq2, Ak1, rno, cib, B4, AP-1sigma, Arf6, Vha100-2, Inx2, didum, Ptp36E, ab, Tsen15, Orai, Trf2, SIFaR, CG13784,
wupA, DIP-theta, mbc, CG5535, bves, alpha-Man-IIa, Scgalpha, kel, wls, mei-P26, Khc-73, CG4238, Swip-1, CG15278, upSET, jing, scrt, GEFmeso, CG1486, CG10274, CanB2, CG5767, RyR, arr, Su(z)12,
eIF1, CG13907, Cyp317a1, CG12605, pip, erm, Frq1, bi, CG31915, CG8188, Rhp, CG10803, Hs2st, Vinc, Rab10, CG32428, Dhit, Myc, heca, CG4049, CG9395, Ggamma1, Ca-alpha1T, BckdhA, mAChR-A,
pxb, CG2278, Glut1, BTBD9, Nca, Rdl, skl, CG42795, Sxl, Su(var)3-3, CG33203, para, SKIP, Glut4EF, insb, CG32264, egl, CG1307, lama, CG17207, Rgk1, CG13124, Hk, Rsf1, GMF,
Shaw, pros, CkIIbeta, dcma, Xe7, Adgf-A, CG6683, Spec2, Cisd2, CG7381, CG8034, CG13055, Fas1, sesB, InR, Sema2a, Kat60, cindr, CG30116, CG12880, Rbp6, Pkc53E, Ptp61F, Hs3st-A, jim,
CG46244, Cph, bin3, CG42340, CG32772, hpo, CG2258, CG17364, prt, FBXO11, VAChT, Nckx30C, Max, Wdfy2, CG4022, Tmem214, CycE, sstn, Lztr1, fkh, WASp, CG32195, GATAd, enc, wcy,
shakB, fne, ND-24L, CG45092, Sesn, croc, CG42741, CG17593, Mkk4, CG33181, mthl14, CG12773, CG34330, CG7378, Tm1, Tsp96F, rgn, Fili, CG2186, olf413, Drep4, wapl, CG12535, Sox100B, Dscam1,
Akt
